Organism: Homo sapiens
Source: ChEA3 tissue library, ovary
Content: genes co-expressed with the factor in samples of this tissue

Co-expressed genes (300):
ZNF84, KIAA0232, SSX1, VPS54, ZNF10, SHOC2, ZNF229, ZNF33B, SWT1, SEC62, BMPR2, ZNF808, BMPR1B, ZNF649, SH2D4A, ANKIB1, USP9X, FBXL4, CLOCK, TRIM60P18, AFTPH, RUFY3, ZNF561, TP53BP1, HIPK3,
YWHAEP7, SAP30L, NR1D2, TCF12, ZNF350, FRYL, UBXN10, MAN1A2, RBP7, SUDS3, ZNF680, SLC30A9, OR14J1, TMEM207, RLF, ZNF721, ITM2BP1, ZNF254, IL17RE, OR6V1, OR4E2, OR5B3, RP11-69L16.6, ZPBP2, RP11-428G5.7,
CLDN18, CAND1, ZNF177, CTD-2014N11.2, RP11-64C12.3, ZNF451, H2AZP4, DPRXP3, ERCC6L2, MIA3, SEPTIN14P19, TMEM196, SPATA31D2P, MCM9, OR7E89P, TRAV1-1, ZSWIM5P1, MAP2, MTND5P6, ZMYM4, CTD-2381F24.1, RP11-503N18.5, OR4A41P, MAP3K1, VN1R76P,
RP13-401N8.3, RP11-665E10.5, RP11-629B11.4, RP11-395A23.1, RP11-91J3.1, AQR, MTCO2P11, P2RY10, RLIM, RP11-365D9.1, ACTG1P16, CEACAMP9, GPBP1, MTND5P35, RP11-688H10.1, GOLM2, MKNK2P1, PJA2, RP11-760D2.13, TMEM87A, SETX, ZNF106, ARHGAP5, RP11-864G5.1, CRYBG3,
CD2AP, MAP9, ZNF33A, AL592183.1, AKAP10, EFCAB14P1, EPC1, KLHL10, RP11-30P21.2, TTC17, ARHGEF35, GCSHP2, TRAPPC11, ARHGAP32, ZNF572, CEP135, XPO6P1, OR7E116P, OR4A19P, WFDC11, KRT18P51, ZFRP1, FABP2, CLK4, LRRC34,
ZNF292, PCGF5, RAB3GAP2, BBX, PDS5A, AC004987.9, PIK3CA, DYNC1I1, RP11-18M17.1, SRPK2P1, MFSD1P1, FRS2, PPP4R3B, CTD-2158P22.1, USP34, MED15P6, KLHL27, TRAV8-3, DICER1, DCAF10, IGSF11, SP3, ZDHHC17, DCUN1D1, SOCS5,
ATF7IP2, TTC3, RPL29P25, PIGUP1, OR7E159P, TRIP12, ARHGAP40, PBX2P1, TAB2, ARID2, ZNF845, RUFY2, STOX1, CDC27P1, UBR1, SCAF11, ANKDD1B, PTBP2, TAF1B, NHLRC2, ZNF75BP, FTH1P22, CHIAP2, KCTD3, DOCK7,
KLF3, ZNF605, PLEKHM3, ZNF25, RTEL1P1, ZHX1, UBE2V1P6, MAP10, RALGAPA1, ZNF221, FHIP2A, GOLGA5, BEND7, ZNF641, ZBTB34, RBM27, PER3, RP11-478C6.5, CCDC6, MED23, ZNF800, SECISBP2L, UFL1, ZFYVE9, MTND1P28,
ARFGEF1, SOS2, DNAJC8P1, ZNF841, RPL23AP25, TLR3, SPANXN1, LCT, STXBP5, DDX6, GDAP2, EXOC1, RB1CC1, ATP6V1C1, SH3GLB1, PHF3, AL513412.1, RP11-1082I11.2, SKP1P3, ZNF525, CTAGE4, ANKK1, RPL7AP26, CRNKL1, SPG11,
ATF6, PIKFYVE, AC090602.2, CDS1, RPGRIP1L, KMT5B, CREB1, MFSD6, ZNF322, ZXDB, LCORL, AKAP11, TRIP11, KIDINS220, AC009963.5, VRK2, ATP2B1, VEZF1, SYNPR, TMX4, MED17, DOP1A, AC019070.1, AC105342.1, SARAF,
RP11-255H23.5, EDEM3, AFF4, GOLGB1, HECTD1, MGA, EFCAB14, STAG1, HSD17B12, ZNF836, ABCA1, FBXL5, LINC00266-2P, PLXDC2, BTBD10P1, RP11-23F23.3, ZNF257, PMS2P4, MTDH, SUCO, CCDC149, ZNF770, MYO9A, ZBTB44, ADD1,
C5orf22, LAPTM4B, TRAV12-2, ZNF224, ZYG11B, WDR11, GPATCH2, RBM12B, DNAJB14, ZNF709, TAPT1, PTER, TNKS, KANSL1L, STRN, BCAS2P2, ZNF197, SF3B1, RABGAP1, REV3L, FBXW2, ARHGEF12, GTF2IP9, ZBTB41, PHIP

Transcription factor: ZNF518B (zinc finger protein 518B)
